# Med26 (mediator complex subunit 26)

Organism: Mus musculus
Source: RegNetwork

Targets (54):
- Adipoq (adiponectin, C1Q and collagen domain containing)
- Ccnd3 (cyclin D3)
- Cd36 (CD36 molecule)
- Cdk19 (cyclin dependent kinase 19)
- Cdk8 (cyclin dependent kinase 8)
- Cdk9 (cyclin dependent kinase 9)
- Cebpa (CCAAT/enhancer binding protein alpha)
- Cebpb (CCAAT/enhancer binding protein beta)
- Egr2 (early growth response 2)
- Ep300 (E1A binding protein p300)
- Esrrb (estrogen related receptor, beta)
- Fabp4 (fatty acid binding protein 4, adipocyte)
- Hdac3 (histone deacetylase 3)
- Klf4 (Kruppel-like transcription factor 4 (gut))
- Lep (leptin)
- Lpl (lipoprotein lipase)
- Med1 (mediator complex subunit 1)
- Med10 (mediator complex subunit 10)
- Med11 (mediator complex subunit 11)
- Med12 (mediator complex subunit 12)
- Med13 (mediator complex subunit 13)
- Med13l (mediator complex subunit 13-like)
- Med14 (mediator complex subunit 14)
- Med15 (mediator complex subunit 15)
- Med16 (mediator complex subunit 16)
- Med17 (mediator complex subunit 17)
- Med18 (mediator complex subunit 18)
- Med19 (mediator complex subunit 19)
- Med21 (mediator complex subunit 21)
- Med23 (mediator complex subunit 23)
- Med25 (mediator complex subunit 25)
- Med27 (mediator complex subunit 27)
- Med28 (mediator complex subunit 28)
- Med30 (mediator complex subunit 30)
- Med31 (mediator complex subunit 31)
- Med4 (mediator complex subunit 4)
- Med7 (mediator complex subunit 7)
- Ncoa3 (nuclear receptor coactivator 3)
- Ncoa6 (nuclear receptor coactivator 6)
- Pck1 (phosphoenolpyruvate carboxykinase 1, cytosolic)
- Plin1 (perilipin 1)
- Pparg (peroxisome proliferator activated receptor gamma)
- Ppargc1a (peroxisome proliferative activated receptor, gamma, coactivator 1 alpha)
- Rxra (retinoid X receptor alpha)
- Smarcd3 (SWI/SNF related BAF chromatin remodeling complex subunit D3)
- Tbl1xr1 (Tbl1x/y related 1)
- Tfcp2l1 (transcription factor CP2-like 1)
- Tgfb1 (transforming growth factor, beta 1)
- Tgs1 (trimethylguanosine synthase 1)
- Thrap3 (thyroid hormone receptor associated protein 3)
- Tnf (tumor necrosis factor)
- Wnt1 (WNT family member 1)
- Wnt10b (WNT family member 10B)
- Znrd2 (zinc ribbon domain containing 2)
